# SEC16A

Organism: Homo sapiens
Source: miEAA, NPInter mature

microRNAs (57):
hsa-miR-100-3p, hsa-miR-106a-3p, hsa-miR-106b-3p, hsa-miR-1225-3p, hsa-miR-1303, hsa-miR-132-3p, hsa-miR-16-1-3p, hsa-miR-17-3p, hsa-miR-181b-3p, hsa-miR-1972, hsa-miR-199a-5p, hsa-miR-20a-3p, hsa-miR-20b-3p, hsa-miR-212-3p, hsa-miR-216a-3p, hsa-miR-219a-1-3p, hsa-miR-27b-3p, hsa-miR-28-3p, hsa-miR-296-3p, hsa-miR-3139, hsa-miR-3157-5p, hsa-miR-3175, hsa-miR-330-3p, hsa-miR-331-3p, hsa-miR-3681-3p,
hsa-miR-4262, hsa-miR-4269, hsa-miR-4316, hsa-miR-485-3p, hsa-miR-488-3p, hsa-miR-518a-3p, hsa-miR-519d-3p, hsa-miR-526b-3p, hsa-miR-527, hsa-miR-532-3p, hsa-miR-541-3p, hsa-miR-543, hsa-miR-548a-5p, hsa-miR-548b-3p, hsa-miR-548c-3p, hsa-miR-548d-3p, hsa-miR-548h-5p, hsa-miR-548i, hsa-miR-548j-5p, hsa-miR-548w, hsa-miR-559, hsa-miR-589-3p, hsa-miR-615-3p, hsa-miR-654-3p, hsa-miR-668-3p,
hsa-miR-708-3p, hsa-miR-744-3p, hsa-miR-760, hsa-miR-877-3p, hsa-miR-9-3p, hsa-miR-93-3p, hsa-miR-936
